Organism: Homo sapiens
Source: Enrichr library Rummagene signatures
Set type: gene sets mined from supplementary tables of open-access papers
Resource: https://rummagene.com/

Labelled down (144):
- ACAD9 (acyl-CoA dehydrogenase family member 9)
- ACSF2 (acyl-CoA synthetase family member 2)
- AKAP9 (A-kinase anchoring protein 9)
- ARFIP1 (ARF interacting protein 1)
- ARHGAP17 (Rho GTPase activating protein 17)
- ASAH1 (N-acylsphingosine amidohydrolase 1)
- ATRX (ATRX chromatin remodeler)
- AURKB (aurora kinase B)
- BCAT2 (branched chain amino acid transaminase 2)
- BRD9 (bromodomain containing 9)
- BRSK2 (BR serine/threonine kinase 2)
- BTBD10 (BTB domain containing 10)
- CD44 (CD44 molecule (IN blood group))
- CD47 (CD47 molecule)
- CDK16 (cyclin dependent kinase 16)
- CDK5RAP1 (CDK5RAP1 mitochondrial tRNA methylthiotransferase)
- CFAP410 (cilia and flagella associated protein 410)
- CHD3 (chromodomain helicase DNA binding protein 3)
- CLSTN1 (calsyntenin 1)
- CNOT2 (CCR4-NOT transcription complex subunit 2)
- CNPY3 (canopy FGF signaling regulator 3)
- CPNE7 (copine 7)
- CSNK1E (casein kinase 1 epsilon)
- CTNND1 (catenin delta 1)
- DCAF10 (DDB1 and CUL4 associated factor 10)
- DCAF11 (DDB1 and CUL4 associated factor 11)
- DCTD (dCMP deaminase)
- DCUN1D2 (defective in cullin neddylation 1 domain containing 2)
- DCXR (dicarbonyl and L-xylulose reductase)
- DDIT3 (DNA damage inducible transcript 3)
- DDX11 (DEAD/H-box helicase 11)
- DDX11L8 (DEAD/H-box helicase 11 like 8 (pseudogene))
- DDX12P (DEAD/H-box helicase 12, pseudogene)
- DDX39A (DExD-box helicase 39A)
- DDX54 (DEAD-box helicase 54)
- DELE1 (DAP3 binding cell death enhancer 1)
- DHRS1 (dehydrogenase/reductase 1)
- DLG1 (discs large MAGUK scaffold protein 1)
- DNAJB12 (DnaJ heat shock protein family (Hsp40) member B12)
- DPP7 (dipeptidyl peptidase 7)
- DRG2 (developmentally regulated GTP binding protein 2)
- EDRF1 (erythroid differentiation regulatory factor 1)
- EIF2B5 (eukaryotic translation initiation factor 2B subunit epsilon)
- ELAC2 (elaC ribonuclease Z 2)
- ELMOD3 (ELMO domain containing 3)
- EP400 (E1A binding protein p400)
- EPB41 (erythrocyte membrane protein band 4.1)
- EPB41L1 (erythrocyte membrane protein band 4.1 like 1)
- EPS15L1 (epidermal growth factor receptor pathway substrate 15 like 1)
- ESRP1 (epithelial splicing regulatory protein 1)
- FLNB (filamin B)
- FN1 (fibronectin 1)
- GALNT4 (polypeptide N-acetylgalactosaminyltransferase 4)
- GALT (galactose-1-phosphate uridylyltransferase)
- GNB1L (G protein subunit beta 1 like)
- GSN (gelsolin)
- HDAC8 (histone deacetylase 8)
- HSPBAP1 (HSPB1 associated protein 1)
- ICAM1 (intercellular adhesion molecule 1)
- ICAM4 (intercellular adhesion molecule 4 (Landsteiner-Wiener blood group))
- IP6K2 (inositol hexakisphosphate kinase 2)
- IRAK4 (interleukin 1 receptor associated kinase 4)
- ITGA6 (integrin subunit alpha 6)
- KHDC4 (KH domain containing 4, pre-mRNA splicing factor)
- KLK8 (kallikrein related peptidase 8)
- KLK9 (kallikrein related peptidase 9)
- LMO7 (LIM domain 7)
- LRRC14 (leucine rich repeat containing 14)
- LSR (lipolysis stimulated lipoprotein receptor)
- MATCAP1 (microtubule associated tyrosine carboxypeptidase 1)
- MEIS2 (Meis homeobox 2)
- METTL15 (methyltransferase 15, mitochondrial 12S rRNA N4-cytidine)
- METTL15P1 (methyltransferase like 15 pseudogene 1)
- MGRN1 (mahogunin ring finger 1)
- MINK1 (misshapen like kinase 1)
- MLST8 (MTOR associated protein MLST8)
- MRNIP (MRN complex interacting protein)
- MROH6 (maestro heat like repeat family member 6)
- MSLN (mesothelin)
- MTFR1L (mitochondrial fission regulator 1 like)
- MYO18A (myosin XVIIIA)
- NDOR1 (NADPH dependent diflavin oxidoreductase 1)
- NDUFA3 (NADH:ubiquinone oxidoreductase subunit A3)
- NEIL1 (nei like DNA glycosylase 1)
- NUBP2 (NUBP iron-sulfur cluster assembly factor 2, cytosolic)
- ORMDL1 (ORMDL sphingolipid biosynthesis regulator 1)
- OSBPL3 (oxysterol binding protein like 3)
- PBX3 (PBX homeobox 3)
- PDLIM7 (PDZ and LIM domain 7)
- PHKG2 (phosphorylase kinase catalytic subunit gamma 2)
- PIGO (phosphatidylinositol glycan anchor biosynthesis class O)
- PIP4P1 (phosphatidylinositol-4,5-bisphosphate 4-phosphatase 1)
- PISD (phosphatidylserine decarboxylase)
- POC1B (POC1 centriolar protein B)
- POC1B-GALNT4 (POC1B-GALNT4 readthrough)
- POFUT2 (protein O-fucosyltransferase 2)
- POLB (DNA polymerase beta)
- POMT1 (protein O-mannosyltransferase 1)
- PRORP (protein only RNase P catalytic subunit)
- PSMD4 (proteasome 26S subunit ubiquitin receptor, non-ATPase 4)
- PXK (PX domain containing serine/threonine kinase like)
- QTRT1 (queuine tRNA-ribosyltransferase catalytic subunit 1)
- RABGGTB (Rab geranylgeranyltransferase subunit beta)
- RAPGEF1 (Rap guanine nucleotide exchange factor 1)
- RBM10 (RNA binding motif protein 10)
- RBM5 (RNA binding motif protein 5)
- RELL2 (RELT like 2)
- RFX3 (regulatory factor X3)
- RHNO1 (RAD9-HUS1-RAD1 interacting nuclear orphan 1)
- RMND5B (required for meiotic nuclear division 5 homolog B)
- RPS24 (ribosomal protein S24)
- RUVBL2 (RuvB like AAA ATPase 2)
- SFI1 (SFI1 centrin binding protein)
- SLC12A9 (solute carrier family 12 member 9)
- SLC25A22 (solute carrier family 25 member 22)
- SLC37A4 (solute carrier family 37 member 4)
- SLC75A1 (solute carrier family 75 member 1)
- SLK (STE20 like kinase)
- SYTL2 (synaptotagmin like 2)
- SYTL3 (synaptotagmin like 3)
- TCF7L2 (transcription factor 7 like 2)
- TMEM143 (transmembrane protein 143)
- TMEM175 (transmembrane protein 175)
- TMEM218 (transmembrane protein 218)
- TMEM25 (transmembrane protein 25)
- TMEM39B (transmembrane protein 39B)
- TPTEP2-CSNK1E (TPTEP2-CSNK1E readthrough)
- TRAPPC2L (trafficking protein particle complex subunit 2L)
- TRMT1 (tRNA methyltransferase 1)
- TSPAN4 (tetraspanin 4)
- TUBA1A (tubulin alpha 1a)
- TULP3 (TUB like protein 3)
- UROD (uroporphyrinogen decarboxylase)
- USO1 (USO1 vesicle transport factor)
- VPS28 (VPS28 subunit of ESCRT-I)
- WIPI2 (WD repeat domain, phosphoinositide interacting 2)
- WNK2 (WNK lysine deficient protein kinase 2)
- ZBTB1 (zinc finger and BTB domain containing 1)
- ZBTB17 (zinc finger and BTB domain containing 17)
- ZC3H14 (zinc finger CCCH-type containing 14)
- ZNF266 (zinc finger protein 266)
- ZNF397 (zinc finger protein 397)
- ZNF561 (zinc finger protein 561)
- ZNF562 (zinc finger protein 562)

Gene set: PMC9674345-elife-82006-supp2.xlsx-RBM47 OL With HCT116-Supplementary File 2 List Of Alternative Splicing Targets Both In RBM47 Knocking Down H358 Line And HCT116 EpCAMhi Lo Filtered By ΔPSI 0 1
Study: PMC9674345
